MGI Mammalian Phenotype Level 4 2024
Organism: Mus musculus
Source: Enrichr
Each entry lists genes associated with a phenotype.

## Increased Cellular Sensitivity To DNA Damaging Agents MP:0014040
Genes: Brip1, Fanci, Fancm, Fancd2, Aktip, Trp53, Bard1

## Increased Cellular Sensitivity To Alkylating Agents MP:0008402
Genes: Tigar, Ercc4, Mtf1, Sirt6, Prkdc, Fan1

## Increased Cellular Sensitivity To Methylmethanesulfonate MP:0008404
Genes: Fen1, Atmin, Fancc, Chd2, Smc1a, Atr

## Increased Chemically-Elicited Antinociception MP:0001981
Genes: Faah, Ppp1r14c, Cnr1, Gpr139, Arrb2, Oprm1, Slc6a2

## Increased Chondrocyte Apoptosis MP:0014103
Genes: Col2a1, Comp, Pthlh, Cant1, Edil3, Matn3

## Increased Chronic Myelocytic Leukemia Incidence MP:0005481
Genes: Chordc1, Alox15, Irf8, Tet2, Esr2, Sipa1, Rigi

## Increased Circulating Adrenaline Level MP:0005662
Genes: Acvrl1, Chga, Fto, Vgf, Nppa, Slc6a2, Vav2, Vav3

## Increased Circulating Angiotensin II Level MP:0031232
Genes: Ace2, Vdr, Cyp11b1, Hras, Samd1, Nr3c2, Vav3

## Increased Circulating Antidiuretic Hormone Level MP:0005610
Genes: Bbs10, Grn, Nos2, Agt, Vav2, Vav3

## Increased Circulating Erythropoietin Level MP:0011285
Genes: Atp4a, Edn2, Epas1, Kcne2, THUMPD3-AS1, Ank1, Bpgm, Prkab1

## Increased Circulating Gastrin Level MP:0004731
Genes: Atp4b, Atp4a, Hrh2, Kcne2, Sst, Cckbr, Kcnq1, Mcoln1

## Increased Circulating Ghrelin Level MP:0011612
Genes: Trhr, Cort, Sst, Grn, Prl3d1, Htr2c, Gnas

## Increased Circulating Interferon-Alpha Level MP:0008573
Genes: Usp21, Gpr183, Prf1, Pik3cd, Adar, Ddx60, Lsm3, Rnf122

## Increased Circulating Interleukin-1 Alpha Level MP:0008638
Genes: Nfkbia, THUMPD3-AS1, Il10, Il1r2, Apex1, Itln1

## Increased Circulating Interleukin-2 Level MP:0008599
Genes: Prap1, Il10, Mta2, Rnf128, Pip4k2c, Itgal, Cd44

## Increased Circulating Osteocalcin Level MP:0030984
Genes: Adipoq, Siglec15, Mgp, Nos3, Tmem64, Bmal1

## Increased Circulating Phospholipid Level MP:0003980
Genes: Ces1g, Lipg, Osbpl8, Lpl, Acot12, Nr1h4, Apoe, Scarb1

## Increased Circulating Prolactin Level MP:0005124
Genes: Ghr, Prlr, Gabbr1, Lama2, Drd2, Nos2, Pgr, Cyp19a1

## Increased Colon Adenoma Incidence MP:0002044
Genes: Tlr2, Apc, Ptprt, Cdx2, Bub1b, Trp53inp1

## Increased Compact Bone Area MP:0010967
Genes: P2ry13, Siglec15, Socs2, Ctsk, Pcolce, Sost, Esr1, Esr2

## Increased Compact Bone Mass MP:0010961
Genes: Nfe2, Gsk3b, Gab2, Sost, Nos2, Zfp467

## Increased Cornea Epithelium Thickness MP:0020854
Genes: Pltp, Foxc1, Krt4, Dstn, Slc4a11, Nrtn, Krt12, Pitx2

## Increased Cornea Stroma Thickness MP:0009742
Genes: Map3k1, Gsdma, Pxdn, Slc4a11, Tgfa, Msx2

## Increased Corpora Lutea Number MP:0002681
Genes: Tiparp, Chst8, Tgfbr3l, Abhd2, Aqp8, Acsl4, Mir505

## Increased Dendritic Spine Density MP:0020507
Genes: Grin2b, Rbfox3, Myt1l, Pogz, Fmr1, Rab39b, Adap1, Gpr158

## Increased Dendritic Spine Length MP:0020510
Genes: Lrrtm1, Rock2, Nexmif, Hivep2, Foxo6, Vrk3, Smc3

## Increased Diameter Of Humerus MP:0008160
Genes: Col2a1, Hspg2, Pkdcc, Fgf9, Nbr1, Tent5a, Gli3

## Increased Diameter Of Tibia MP:0008162
Genes: Col2a1, Fgf9, Socs2, Ctsk, Tnfsf11, Cd44

## Increased Ectoderm Apoptosis MP:0003895
Genes: Ugcg, Dhx9, Vps41, Htt, Chd8, Hnf4a, Zic2

## Increased Embryo Size MP:0001699
Genes: Crb2, Igf2r, Pdgfra, Gpc3, Ptch1, Vezf1, Gli3

## Increased Embryonic Neuroepithelium Thickness MP:0012702
Genes: Itgb1, Brd2, Scube1, Apaf1, Ovol2, Alx1, HLA-DOA

## Increased Eye Anterior Chamber Depth MP:0031213
Genes: Egr1, Bcar3, Fgf9, Sh3pxd2b, Col8a1, Tdrd7, ZNF469, Wdr45

## Increased Femur Compact Bone Thickness MP:0013623
Genes: Spon1, Mir188, Lrp4, Notum, Ager, Ezh2

## Increased Fetal Cardiomyocyte Proliferation MP:0011394
Genes: Mapk11, Hdac2, Shroom3, Abl1, Chd4, Slc39a8

## Increased Fetal Cardiomyocyte Size MP:0031609
Genes: Fam120b, Speg, Myh10, Foxm1, Gas2l3, Pepd

## Increased Glucagon Secretion MP:0002710
Genes: Cadps2, Wfs1, Aldh1b1, Mir375, Thra, Gcgr, Lepr, Pdx1

## Increased Glycosylated Hemoglobin Level MP:0006353
Genes: Insr, Slc2a2, Lepr, Prkab1, Gck, Sim1

## Increased Hair Follicle Apoptosis MP:0011195
Genes: C8ORF44-SGK3, Krt17, Ctnnb1, Fgf10, Pkp3, Zmpste24

## Increased Heart Left Ventricle Muscle Contractility MP:0031635
Genes: Obscn, Akap12, Arrb1, Pde1a, Igf1, Plau, Myh6, Slc8a1

## Increased Heart Right Ventricle Weight MP:0003913
Genes: Epo, Cavin1, Ndufs6, S100a1, Hmox1, Vegfb

